Organism: Bos taurus
Source: Gene Ontology annotations
Aspect: biological process
Evidence codes: IEA electronic annotation

Genes annotated directly (1):
- PKD1 (polycystin 1, transient receptor potential channel interacting): involved in, IEA

GO term: metanephric distal tubule morphogenesis
The process in which the anatomical structures of a metanephric distal tubule are generated and organized. The metanephric distal tubule is a metanephric nephron tubule that begins at the macula densa and extends to the metanephric connecting tubule.
Identifier: GO:0072287
Parent terms: is a distal tubule morphogenesis; is a metanephric nephron tubule morphogenesis; part of metanephric distal tubule development
